# PMC5475222 F2

Organism: Homo sapiens
Source: Enrichr library PFOCR Pathways 2023
Set type: genes read from a pathway figure of a published paper
Resource: https://pfocr.wikipathways.org/

Genes (10):
CXCL2, CAMLG, EGR1, MDM2, TRAF6, MTA1, ADA, MBD3, STAT1, CXCL1

Study: PMC5475222
